Organism: Homo sapiens
Source: Harmonizome dataset HPO Gene-Disease Associations
Set type: phenotype
Association: gene-phenotype associations by mapping disease genes to disease phenotypes
Measurement: association by data aggregation

Genes (7):
- CALR (calreticulin)
- JAK2 (Janus kinase 2)
- MPL (MPL proto-oncogene, thrombopoietin receptor)
- PDGFRA (platelet derived growth factor receptor alpha)
- PDGFRB (platelet derived growth factor receptor beta)
- SH2B3 (SH2B adaptor protein 3)
- THPO (thrombopoietin)

Set: myeloproliferative disorder
A hematopoietic cancer that derives_from the blood-forming stem cells of the bone marrow. (Human Disease Ontology, DOID_4960)
Link: http://compbio.charite.de/hpoweb/showterm?id=HP:0005547
